Organism: Homo sapiens
Source: Gene Ontology annotations
Aspect: biological process
Evidence codes: IBA biological aspect of ancestor; IDA direct assay; IEP expression pattern

Genes annotated directly (7):
- DENND1A (DENN domain containing 1A): involved in, IDA PMID:20937701
- DENND3 (DENN domain containing 3): involved in, IBA
- DENND4A (DENN domain containing 4A): involved in, IBA
- DENND4B (DENN domain containing 4B): involved in, IDA PMID:20937701; IBA
- DENND4C (DENN domain containing 4C): involved in, IBA
- MADD (MAP kinase activating death domain): involved in, IDA PMID:20937701; IBA
- SGSM3 (small G protein signaling modulator 3): involved in, IEP PMID:17509819

GO term: regulation of Rab protein signal transduction
Any process that modulates the frequency, rate or extent of Rab protein signal transduction.
Identifier: GO:0032483
Parent terms: is a regulation of small GTPase mediated signal transduction
Regulates: regulates Rab protein signal transduction
